Organism: Homo sapiens
Source: miEAA, GO Annotations indirect mature

microRNAs (67):
hsa-miR-1226-3p hsa-miR-122b-5p hsa-miR-1323 hsa-miR-133a-5p hsa-miR-142-3p hsa-miR-151a-5p hsa-miR-151b hsa-miR-15a-5p hsa-miR-15b-5p hsa-miR-16-5p hsa-miR-192-3p hsa-miR-192-5p hsa-miR-195-5p hsa-miR-19a-5p hsa-miR-19b-1-5p hsa-miR-19b-2-5p hsa-miR-203a-3p hsa-miR-204-5p hsa-miR-2052 hsa-miR-211-5p hsa-miR-215-5p hsa-miR-218-1-3p hsa-miR-218-5p hsa-miR-224-3p hsa-miR-3117-5p
hsa-miR-3150b-3p hsa-miR-33a-3p hsa-miR-3613-3p hsa-miR-3679-3p hsa-miR-371b-5p hsa-miR-373-5p hsa-miR-3929 hsa-miR-3975 hsa-miR-424-5p hsa-miR-4280 hsa-miR-4307 hsa-miR-432-3p hsa-miR-4474-3p hsa-miR-4478 hsa-miR-4490 hsa-miR-4530 hsa-miR-4684-5p hsa-miR-4691-3p hsa-miR-4768-5p hsa-miR-4784 hsa-miR-485-5p hsa-miR-497-5p hsa-miR-510-3p hsa-miR-5190 hsa-miR-520f-5p
hsa-miR-522-3p hsa-miR-545-3p hsa-miR-548o-3p hsa-miR-5584-5p hsa-miR-616-5p hsa-miR-634 hsa-miR-659-3p hsa-miR-6792-5p hsa-miR-6832-3p hsa-miR-6833-3p hsa-miR-6838-5p hsa-miR-6873-5p hsa-miR-7108-5p hsa-miR-8066 hsa-miR-8080 hsa-miR-888-5p hsa-miR-891b

microRNA set: regulation of cellular response to testosterone stimulus (GO:2000654)
